RPN1 (Homo sapiens): relations recorded in curated interaction databases (part 1 of 2)

RPN1 interacts with AAAS (BioGRID) [PMID 34079125]; AAGAB (IntAct) [PMID 28877994]; AAK1 (IntAct) [PMID 28877994]; AAR2 (BioGRID) [PMID 28515276]; AASDHPPT (IntAct) [PMID 28877994]; ABCA3 (BioGRID) [PMID 32788342, 34079125]; ABCB7 (BioGRID) [PMID 26344197]; ABCC1 (BioGRID) [PMID 34079125]; ABHD12 (BioGRID) [PMID 34079125]; ABLIM1 (IntAct) [PMID 28877994]; ACAA1 (IntAct) [PMID 28877994]; ACADM (BioGRID) [PMID 26344197]; ACAT1 (IntAct) [PMID 28877994]; ACBD3 (BioGRID) [PMID 34079125]; ACBD5 (BioGRID) [PMID 34079125]; ACE2 (BioGRID) [PMID 34709727, 36584595]; ACLY (IntAct) [PMID 28877994]; ACOT7 (BioGRID) [PMID 35008187]; ACSL3 (BioGRID) [PMID 34079125]; ACTC1 (IntAct) [PMID 28877994]; ACTG1 (IntAct) [PMID 28877994]; ACTL8 (IntAct) [PMID 28877994]; ACTN1 (IntAct) [PMID 28877994]; ACTN4 (IntAct) [PMID 28877994]; ACTR1A (IntAct) [PMID 28877994].
RPN1 interacts with ACTR2 (IntAct) [PMID 28877994]; ACTR3 (IntAct) [PMID 28877994]; ADA (IntAct) [PMID 28877994]; ADCY9 (BioGRID) [PMID 34079125]; ADD1 (IntAct) [PMID 28877994]; ADD3 (IntAct) [PMID 28877994]; ADRB2 (BioGRID) [PMID 23798571]; ADRM1 (IntAct/HPRD) [PMID 16990800, 24811749, 28877994]; AFG3L2 (BioGRID) [PMID 26344197]; AGO2 (IntAct) [PMID 28877994]; AGPAT1 (BioGRID) [PMID 34079125]; AGR2 (BioGRID) [PMID 30575818]; AGRN (BioGRID) [PMID 29872149]; AHCY (IntAct) [PMID 28877994]; AHNAK (IntAct) [PMID 28877994]; AHSA1 (IntAct) [PMID 28877994]; AIMP1 (IntAct) [PMID 28877994]; AIMP2 (IntAct) [PMID 28877994]; AKAP1 (BioGRID) [PMID 34079125]; ALDH3A2 (BioGRID) [PMID 34079125]; ALDOA (IntAct) [PMID 28877994]; ALG9 (BioGRID) [PMID 34079125]; ALPG (IntAct) [PMID 28877994]; ALPI (IntAct) [PMID 28877994]; ANKHD1 (BioGRID) [PMID 35271311].
RPN1 interacts with ANKLE2 (BioGRID) [PMID 34079125]; ANKRD55 (BioGRID) [PMID 31620119]; ANKS1A (IntAct/BioGRID) [PMID 30021884]; ANLN (BioGRID) [PMID 31586073]; ANO10 (BioGRID) [PMID 32788342, 34079125]; ANO6 (BioGRID) [PMID 32788342, 34079125]; ANPEP (BioGRID) [PMID 34709727]; ANXA2 (IntAct) [PMID 28877994]; ANXA7 (IntAct) [PMID 28877994]; AP1B1 (IntAct) [PMID 28877994]; AP1G1 (IntAct) [PMID 28877994]; AP1M1 (IntAct) [PMID 28877994]; AP1M2 (IntAct) [PMID 28877994]; AP2A1 (IntAct) [PMID 28877994]; AP2A2 (IntAct) [PMID 28877994]; AP2B1 (IntAct) [PMID 28877994]; AP2M1 (IntAct) [PMID 28877994]; APBB1 (IntAct/BioGRID) [PMID 24284412, 35271311]; APOBEC3F (IntAct) [PMID 28877994]; APOE (IntAct) [PMID 28877994]; APOL2 (BioGRID) [PMID 34079125]; APP (IntAct/BioGRID) [PMID 30664241, 32788342, 34079125]; ARF1 (BioGRID) [PMID 34079125]; ARF5 (BioGRID) [PMID 34079125]; ARF6 (IntAct/BioGRID) [PMID 17353931, 34079125].
RPN1 interacts with ARFGAP1 (IntAct) [PMID 28877994]; ARHGAP1 (BioGRID) [PMID 34079125]; ARHGAP11B (IntAct/BioGRID) [PMID 32203420]; ARHGAP24 (BioGRID) [PMID 36168627]; ARHGAP36 (IntAct/BioGRID) [PMID 32203420]; ARHGAP39 (BioGRID) [PMID 32203420]; ARHGAP9 (IntAct/BioGRID) [PMID 32203420]; ARL6IP5 (BioGRID) [PMID 34079125]; ARMC5 (BioGRID) [PMID 35687106]; ARPC1A (IntAct) [PMID 28877994]; ARPC1B (IntAct) [PMID 28877994]; ARPC2 (IntAct) [PMID 28877994]; ASB11 (BioGRID) [PMID 24337577]; ASB5 (BioGRID) [PMID 24337577]; ASH2L (IntAct) [PMID 28877994]; ASXL2 (BioGRID) [PMID 35271311]; ATAD1 (BioGRID) [PMID 34079125]; ATAD3A (BioGRID) [PMID 26344197, 34079125]; ATAD3B (BioGRID) [PMID 26344197]; ATF2 (IntAct/BioGRID) [PMID 22304920]; ATF6 (BioGRID) [PMID 34079125]; ATG16L1 (BioGRID) [PMID 30196744]; ATL1 (BioGRID) [PMID 34079125]; ATP13A1 (BioGRID) [PMID 34079125]; ATP1A1 (IntAct/BioGRID) [PMID 26344197, 28877994, 34079125, 35681168].
RPN1 interacts with ATP1B3 (IntAct) [PMID 28877994]; ATP2A1 (BioGRID) [PMID 34079125]; ATP2B1 (BioGRID) [PMID 34079125]; ATP5F1A (BioGRID) [PMID 26344197]; ATP5F1C (BioGRID) [PMID 26344197]; ATP5MG (BioGRID) [PMID 26344197]; ATP6AP1 (IntAct) [PMID 28877994]; ATP6AP2 (BioGRID) [PMID 34079125]; ATP6V0A1 (IntAct) [PMID 28877994]; ATP6V0D1 (IntAct/BioGRID) [PMID 26344197, 28877994]; ATP6V1A (IntAct/BioGRID) [PMID 26344197, 28877994]; ATP6V1C1 (IntAct) [PMID 28877994]; ATXN2L (IntAct) [PMID 28877994]; ATXN3 (BioGRID) [PMID 30455355]; AUP1 (BioGRID) [PMID 34079125]; AURKA (IntAct) [PMID 28877994]; AXL (IntAct/BioGRID) [PMID 35384245]; B3GAT1 (BioGRID) [PMID 34079125]; BAG5 (IntAct/BioGRID) [PMID 28877994, 32850835]; BAG6 (BioGRID) [PMID 24594942]; BASP1 (IntAct) [PMID 28877994]; BCAP29 (BioGRID) [PMID 26344197]; BCAP31 (BioGRID) [PMID 34079125]; BCL6 (BioGRID) [PMID 35008187]; BET1 (BioGRID) [PMID 32788342, 34079125].
RPN1 interacts with BGLT3 (BioGRID) [PMID 32347575]; BIN1 (IntAct) [PMID 28877994]; BIRC3 (BioGRID) [PMID 30948266]; BMI1 (IntAct/BioGRID) [PMID 24457600, 34316702]; BMP2K (IntAct) [PMID 28877994]; BOD1L1 (IntAct) [PMID 28877994]; BRD7 (BioGRID) [PMID 30940648]; BRI3BP (BioGRID) [PMID 34079125]; BSG (BioGRID) [PMID 34709727]; BST2 (IntAct) [PMID 28877994]; BTN3A3 (BioGRID) [PMID 34079125]; BUB3 (IntAct) [PMID 28877994]; BZW1 (IntAct) [PMID 28877994]; C10orf88 (IntAct) [PMID 28877994]; C1QBP (IntAct) [PMID 28877994]; C1orf198 (IntAct) [PMID 28877994]; C1orf35 (IntAct) [PMID 28877994]; C2CD2L (BioGRID) [PMID 34079125]; CA9 (BioGRID) [PMID 28692057]; CADM1 (IntAct) [PMID 28877994]; CALCOCO1 (IntAct) [PMID 28877994]; CALCOCO2 (IntAct/BioGRID) [PMID 28877994, 33545068]; CALD1 (IntAct) [PMID 28877994]; CALR (IntAct) [PMID 28877994]; CALR3 (BioGRID) [PMID 31056421, 34079125].
RPN1 interacts with CALU (BioGRID) [PMID 34079125]; CAMLG (IntAct/BioGRID) [PMID 32296183, 34079125]; CANX (IntAct/BioGRID) [PMID 26344197, 29568061, 34079125, 35271311]; CAPRIN1 (IntAct) [PMID 28877994]; CAPZA1 (IntAct) [PMID 28877994]; CAPZA2 (IntAct) [PMID 28877994]; CAPZB (BioGRID) [PMID 35271311]; CASK (IntAct) [PMID 28877994]; CAV2 (IntAct/BioGRID) [PMID 31980649]; CCAR2 (IntAct) [PMID 28877994]; CCDC191 (IntAct/BioGRID) [PMID 30021884]; CCDC47 (BioGRID) [PMID 26344197, 34079125, 35271311]; CCNF (BioGRID) [PMID 36114006]; CCNY (IntAct) [PMID 28877994]; CCPG1 (BioGRID) [PMID 34079125]; CCT3 (IntAct/BioGRID) [PMID 26344197, 28877994]; CCT5 (IntAct) [PMID 28877994]; CCT6A (IntAct/BioGRID) [PMID 26344197, 28877994]; CCT7 (BioGRID) [PMID 26344197]; CCT8 (IntAct/BioGRID) [PMID 26344197, 28877994]; CD274 (BioGRID) [PMID 36376293]; CD2AP (IntAct) [PMID 28877994]; CD55 (IntAct) [PMID 28877994]; CDC42 (BioGRID) [PMID 31871319]; CDC5L (BioGRID) [PMID 26344197].
RPN1 interacts with CDC73 (BioGRID) [PMID 27462432]; CDCA3 (IntAct) [PMID 28877994]; CDH1 (IntAct) [PMID 28877994]; CDK5RAP3 (BioGRID) [PMID 34079125]; CDK9 (BioGRID) [PMID 20305087, 27684187]; CDKAL1 (BioGRID) [PMID 34079125]; CEBPA (IntAct) [PMID 28877994]; CERS1 (BioGRID) [PMID 34079125]; CERS2 (BioGRID) [PMID 34079125]; CERS6 (BioGRID) [PMID 34079125]; CFL1 (IntAct) [PMID 28877994]; CFTR (IntAct/BioGRID) [PMID 26618866, 29924966, 31324722, 36012204]; CGN (IntAct) [PMID 28877994]; CHD3 (BioGRID) [PMID 28977666]; CHD4 (BioGRID) [PMID 28977666]; CHML (BioGRID) [PMID 34079125]; CHMP4B (IntAct) [PMID 28877994]; CHMP4C (BioGRID) [PMID 31586073]; CHMP7 (BioGRID) [PMID 34079125]; CHORDC1 (IntAct) [PMID 28877994]; CIAO1 (IntAct) [PMID 28877994]; CIAPIN1 (IntAct) [PMID 28877994]; CIC (BioGRID) [PMID 29844126]; CISD2 (BioGRID) [PMID 34079125]; CIT (BioGRID) [PMID 31586073].
RPN1 interacts with CKAP4 (IntAct/BioGRID) [PMID 28877994, 34079125]; CKB (IntAct) [PMID 28877994]; CLCC1 (BioGRID) [PMID 34079125]; CLCN7 (BioGRID) [PMID 32788342, 34079125]; CLDND1 (IntAct) [PMID 28877994]; CLEC4D (BioGRID) [PMID 34709727]; CLEC4E (BioGRID) [PMID 34709727]; CLGN (BioGRID) [PMID 26344197, 32788342, 34079125]; CLINT1 (IntAct) [PMID 28877994]; CLN3 (BioGRID) [PMID 23464991]; CLN5 (BioGRID) [PMID 23464991]; CLNS1A (IntAct) [PMID 28877994]; CLPTM1 (BioGRID) [PMID 34079125]; CLPTM1L (BioGRID) [PMID 32788342, 34079125]; CLTA (IntAct) [PMID 28877994]; CLTB (IntAct) [PMID 28877994]; CLTC (IntAct/BioGRID) [PMID 26344197, 28877994]; CLU (IntAct) [PMID 28877994]; CMAS (IntAct) [PMID 28877994]; CNN2 (IntAct) [PMID 28877994]; CNN3 (IntAct) [PMID 28877994]; CNP (IntAct) [PMID 28877994]; CNR2 (IntAct/BioGRID) [PMID 31616248]; CNTN4 (IntAct) [PMID 28877994]; COBL (IntAct) [PMID 28877994].
RPN1 interacts with COBLL1 (IntAct) [PMID 28877994]; COIL (BioGRID) [PMID 34079125]; COPA (BioGRID) [PMID 34079125]; COPG1 (IntAct) [PMID 28877994]; COPS3 (IntAct) [PMID 28877994]; COPS4 (IntAct) [PMID 28877994]; COPS5 (IntAct/BioGRID) [PMID 21145461]; COQ8A (IntAct/BioGRID) [PMID 32707033]; CORO1B (IntAct) [PMID 28877994]; CORO1C (IntAct) [PMID 28877994]; COX15 (IntAct/BioGRID) [PMID 29128334]; CPD (BioGRID) [PMID 34079125]; CPNE1 (IntAct) [PMID 28877994]; CPSF3 (IntAct) [PMID 28877994]; CPT1A (BioGRID) [PMID 31536960]; CRACD (IntAct) [PMID 28877994]; CRKL (IntAct) [PMID 28877994]; CRY2 (BioGRID) [PMID 25756610]; CSNK1A1 (IntAct/BioGRID) [PMID 27684187, 28877994]; CSNK1D (IntAct) [PMID 28877994]; CSNK1G3 (IntAct) [PMID 28877994]; CSNK2A1 (IntAct) [PMID 28877994]; CTBP1 (IntAct) [PMID 31041561]; CTCF (BioGRID) [PMID 30459231]; CTNNA1 (IntAct) [PMID 28877994].
RPN1 interacts with CTNNB1 (IntAct) [PMID 28877994]; CTNND1 (IntAct) [PMID 28877994]; CTSB (BioGRID) [PMID 34709727]; CTSL (BioGRID) [PMID 34709727]; CTSS (BioGRID) [PMID 34709727]; CTTN (IntAct) [PMID 28877994]; CUL3 (IntAct/BioGRID) [PMID 21145461, 35563538]; CXADR (IntAct) [PMID 28877994]; CXXC1 (IntAct) [PMID 28877994]; CYB5A (BioGRID) [PMID 31536960, 34079125, 35271311]; CYB5B (BioGRID) [PMID 34079125]; CYB5R3 (BioGRID) [PMID 31536960, 34079125]; CYC1 (BioGRID) [PMID 26344197]; CYP2C9 (BioGRID) [PMID 34079125]; DAB2 (IntAct) [PMID 28877994]; DAD1 (IntAct/BioGRID) [PMID 31831667, 35271311]; DBN1 (IntAct) [PMID 28877994]; DCAF7 (IntAct) [PMID 28877994]; DCP1A (IntAct) [PMID 28877994]; DCP1B (IntAct) [PMID 28877994]; DCUN1D3 (IntAct) [PMID 28877994]; DDOST (IntAct/BioGRID) [PMID 26344197, 31831667, 35271311]; DDR2 (IntAct/BioGRID) [PMID 35384245]; DDRGK1 (BioGRID) [PMID 32807901, 34079125]; DDX1 (IntAct) [PMID 28877994].
RPN1 interacts with DDX17 (IntAct) [PMID 28877994]; DDX20 (IntAct) [PMID 28877994]; DDX21 (IntAct) [PMID 28877994]; DDX39A (BioGRID) [PMID 26344197]; DDX39B (BioGRID) [PMID 26344197]; DDX3X (IntAct) [PMID 28877994]; DDX41 (IntAct) [PMID 28877994]; DDX42 (IntAct) [PMID 28877994]; DDX5 (IntAct/DIP) [PMID 25210169, 28877994]; DDX54 (BioGRID) [PMID 34079125]; DDX6 (IntAct) [PMID 28877994]; DENND1A (IntAct) [PMID 28877994]; DERL1 (BioGRID) [PMID 28137758, 34079125]; DHCR7 (IntAct/BioGRID) [PMID 28877994, 34079125]; DHFR2 (BioGRID) [PMID 34079125]; DHPS (IntAct) [PMID 28877994]; DHRS1 (BioGRID) [PMID 32788342]; DHRS7 (BioGRID) [PMID 34079125]; DHX15 (IntAct) [PMID 28877994]; DICER1 (IntAct) [PMID 28877994]; DIPK2A (IntAct) [PMID 29666759]; DLG1 (IntAct) [PMID 28877994]; DLST (IntAct/BioGRID) [PMID 28877994, 29128334]; DMXL1 (BioGRID) [PMID 35271311]; DNAJA1 (IntAct) [PMID 28877994].
RPN1 interacts with DNAJA2 (IntAct) [PMID 28877994]; DNAJA3 (IntAct) [PMID 28877994]; DNAJB1 (IntAct) [PMID 28877994]; DNAJB11 (IntAct/BioGRID) [PMID 28877994, 33957083]; DNAJB12 (IntAct/BioGRID) [PMID 28877994, 32788342, 33957083, 34079125, 35271311]; DNAJB14 (BioGRID) [PMID 34079125]; DNAJB2 (IntAct) [PMID 28877994]; DNAJC1 (BioGRID) [PMID 34079125]; DNAJC10 (BioGRID) [PMID 33957083]; DNAJC16 (BioGRID) [PMID 32788342, 34079125]; DNAJC19 (BioGRID) [PMID 33957083]; DNAJC22 (BioGRID) [PMID 33957083]; DNAJC25 (BioGRID) [PMID 33957083, 34079125]; DNAJC3 (BioGRID) [PMID 33957083]; DNAJC30 (BioGRID) [PMID 33957083]; DNMBP (IntAct) [PMID 28877994]; DOCK8 (IntAct/BioGRID) [PMID 32203420]; DOLPP1 (BioGRID) [PMID 34079125]; DOT1L (BioGRID) [PMID 35850772]; DPF1 (IntAct/HPRD) [PMID 16169070]; DPP4 (IntAct/BioGRID) [PMID 28877994, 34709727]; DPY19L1 (BioGRID) [PMID 34079125]; DRG1 (IntAct/BioGRID) [PMID 28877994, 35271311]; DSC2 (BioGRID) [PMID 34079125]; DSG2 (IntAct/BioGRID) [PMID 28877994, 35271311].
RPN1 interacts with DSP (IntAct) [PMID 28877994]; DUX4 (IntAct/BioGRID) [PMID 26816005]; EBP (BioGRID) [PMID 34079125]; ECPAS (IntAct) [PMID 24811749]; ECT2 (BioGRID) [PMID 22990118, 31586073]; EDC3 (IntAct) [PMID 28877994]; EDC4 (IntAct) [PMID 28877994]; EDEM1 (BioGRID) [PMID 32423001]; EDEM3 (BioGRID) [PMID 28366632]; EED (BioGRID) [PMID 24457600]; EEF1A1 (IntAct) [PMID 28877994]; EEF1D (IntAct) [PMID 28877994]; EEF1G (IntAct) [PMID 28877994]; EEF2 (IntAct) [PMID 28877994]; EFNB2 (BioGRID) [PMID 33961781]; EFTUD2 (BioGRID) [PMID 28515276]; EGFR (BioGRID) [PMID 23956138, 24797263]; EGLN3 (BioGRID) [PMID 26972000]; EHD1 (IntAct) [PMID 28877994]; EI24 (BioGRID) [PMID 34079125]; EIF2AK3 (BioGRID) [PMID 34079125, 35271311]; EIF2S1 (IntAct/BioGRID) [PMID 26344197, 28877994]; EIF3A (IntAct) [PMID 28877994]; EIF3B (IntAct) [PMID 28877994]; EIF3D (IntAct) [PMID 28877994].
RPN1 interacts with EIF3G (IntAct) [PMID 28877994]; EIF3H (IntAct) [PMID 28877994]; EIF3I (IntAct) [PMID 28877994]; EIF3J (IntAct) [PMID 28877994]; EIF3M (IntAct/BioGRID) [PMID 26344197, 28877994]; EIF4A1 (IntAct) [PMID 28877994]; EIF4A3 (IntAct) [PMID 28877994]; EIF4B (IntAct) [PMID 28877994]; EIF4ENIF1 (IntAct) [PMID 28877994]; ELAVL1 (IntAct/BioGRID) [PMID 19322201, 28877994]; ELOVL2 (BioGRID) [PMID 34079125]; EMC1 (BioGRID) [PMID 27342126]; EMC2 (BioGRID) [PMID 27342126, 35271311]; EMC3 (BioGRID) [PMID 35271311]; EMC7 (BioGRID) [PMID 34079125]; EMC8 (BioGRID) [PMID 34079125, 35271311]; EMD (IntAct/BioGRID) [PMID 28877994, 34079125, 35271311]; EML4 (IntAct) [PMID 28877994]; EMP2 (IntAct) [PMID 28877994]; EP300 (BioGRID) [PMID 33742100]; EPB41L1 (IntAct) [PMID 28877994]; EPB41L2 (IntAct) [PMID 28877994]; EPB41L5 (IntAct) [PMID 28877994]; EPCAM (IntAct) [PMID 28877994]; EPHA10 (IntAct/BioGRID) [PMID 35384245].
RPN1 interacts with EPHA7 (IntAct/BioGRID) [PMID 35384245]; EPN1 (IntAct) [PMID 28877994]; EPN3 (IntAct) [PMID 28877994]; EPRS1 (IntAct) [PMID 28877994]; EPS15 (IntAct) [PMID 28877994]; EPS15L1 (IntAct) [PMID 28877994]; EPS8L2 (IntAct) [PMID 28877994]; EPSTI1 (IntAct) [PMID 28877994]; ERAL1 (IntAct) [PMID 28877994]; ERBB3 (BioGRID) [PMID 12840049]; ERGIC1 (BioGRID) [PMID 34079125]; ERGIC3 (BioGRID) [PMID 32788342]; ERLIN1 (IntAct) [PMID 28877994]; ERLIN2 (IntAct) [PMID 28877994]; ERP44 (IntAct) [PMID 28877994]; ESR1 (IntAct/BioGRID) [PMID 21182205, 33731348]; ESYT1 (BioGRID) [PMID 34079125]; ESYT2 (BioGRID) [PMID 34079125]; EVC2 (IntAct/BioGRID) [PMID 26638075]; EXOSC7 (IntAct) [PMID 28877994]; EXOSC8 (IntAct) [PMID 28877994]; EZH2 (BioGRID) [PMID 36517590]; EZR (IntAct) [PMID 28877994]; FADS2 (BioGRID) [PMID 34079125]; FAF2 (BioGRID) [PMID 34079125].
RPN1 interacts with FAM131B (BioGRID) [PMID 32788342]; FAM13B (BioGRID) [PMID 32203420]; FAM20C (BioGRID) [PMID 32149426]; FAM221A (IntAct) [PMID 28877994]; FAM241A (BioGRID) [PMID 35271311]; FANCD2 (BioGRID) [PMID 31180492]; FARP1 (IntAct) [PMID 28877994]; FASN (IntAct) [PMID 28877994]; FBP1 (BioGRID) [PMID 32041737]; FBXO22 (IntAct) [PMID 28877994]; FBXO25 (BioGRID) [PMID 20473970]; FBXO43 (BioGRID) [PMID 34645483]; FBXO6 (BioGRID) [PMID 22268729, 32409323]; FBXO7 (BioGRID) [PMID 27503909]; FCHO2 (IntAct) [PMID 28877994]; FDFT1 (IntAct/BioGRID) [PMID 28877994, 34079125]; FGFR1 (BioGRID) [PMID 18022941]; FH (IntAct) [PMID 28877994]; FHIP2B (IntAct) [PMID 34882091]; FKBP8 (BioGRID) [PMID 32788342, 32877691, 34079125, 35271311]; FLII (IntAct) [PMID 28877994]; FLNA (IntAct) [PMID 28877994]; FLOT1 (IntAct) [PMID 28877994]; FLOT2 (IntAct) [PMID 28877994]; FMNL2 (IntAct) [PMID 28877994].
RPN1 interacts with FMR1 (IntAct) [PMID 28877994]; FN1 (IntAct/BioGRID) [PMID 19738201]; FN3K (IntAct) [PMID 28877994]; FNDC3A (BioGRID) [PMID 34079125]; FOLR1 (IntAct) [PMID 28877994]; FOXRED2 (BioGRID) [PMID 19706418]; FRAS1 (BioGRID) [PMID 32788342, 34079125]; FURIN (BioGRID) [PMID 34709727]; FUS (IntAct) [PMID 28877994]; FXR1 (IntAct) [PMID 28877994]; FZD6 (BioGRID) [PMID 32788342]; G3BP1 (IntAct) [PMID 28877994, 34901782]; G3BP2 (IntAct) [PMID 28877994, 34901782]; GABARAPL1 (IntAct) [PMID 20562859]; GABARAPL2 (IntAct) [PMID 17353931]; GABRA1 (BioGRID) [PMID 36030824]; GAK (IntAct) [PMID 28877994]; GANAB (IntAct) [PMID 28877994]; GAPDH (IntAct) [PMID 28877994]; GATA4 (BioGRID) [PMID 35182466]; GCC2 (IntAct/BioGRID) [PMID 30021884]; GDI2 (IntAct) [PMID 28877994]; GEMIN2 (IntAct) [PMID 28877994]; GEMIN4 (IntAct) [PMID 28877994]; GEMIN5 (IntAct) [PMID 28877994].
RPN1 interacts with GEMIN8 (IntAct) [PMID 28877994]; GGH (IntAct) [PMID 28877994]; GGT7 (BioGRID) [PMID 34079125]; GIPC1 (IntAct) [PMID 28877994]; GJA1 (IntAct/BioGRID) [PMID 28877994, 34079125]; GJD3 (BioGRID) [PMID 34079125]; GLDC (IntAct) [PMID 28877994]; GLG1 (IntAct) [PMID 28877994]; GLRX3 (IntAct) [PMID 28877994]; GLUD2 (BioGRID) [PMID 34079125]; GNA11 (IntAct) [PMID 28877994]; GNA13 (IntAct) [PMID 28877994]; GNAI2 (IntAct) [PMID 28877994]; GNAI3 (IntAct) [PMID 28877994]; GNAQ (IntAct) [PMID 28877994]; GNAS (IntAct) [PMID 28877994]; GNB1 (IntAct) [PMID 28877994]; GNB2 (IntAct) [PMID 28877994]; GNPDA1 (IntAct) [PMID 28877994]; GORASP2 (BioGRID) [PMID 34079125]; GPAT3 (BioGRID) [PMID 34079125]; GPAT4 (BioGRID) [PMID 34079125]; GPC1 (IntAct) [PMID 28877994]; GPC3 (IntAct) [PMID 28877994]; GPR89A (BioGRID) [PMID 34079125].
RPN1 interacts with GPR89B (BioGRID) [PMID 34079125]; GPRC5A (IntAct) [PMID 28877994]; GPRC5C (IntAct) [PMID 28877994]; GRAMD1A (BioGRID) [PMID 34079125]; GRAMD4 (BioGRID) [PMID 34841685]; GRB7 (BioGRID) [PMID 32360748]; GRWD1 (BioGRID) [PMID 29991511]; GSN (IntAct) [PMID 28877994]; GSTK1 (IntAct/BioGRID) [PMID 17353931]; GTF2I (IntAct) [PMID 28877994]; GULP1 (IntAct) [PMID 28877994]; H1-2 (IntAct) [PMID 28877994]; H1-5 (IntAct) [PMID 28877994]; H2BC5 (BioGRID) [PMID 34079125]; H3C1 (BioGRID) [PMID 34079125]; H3C10 (BioGRID) [PMID 34079125]; H3C11 (BioGRID) [PMID 34079125]; H3C12 (BioGRID) [PMID 34079125]; H3C2 (BioGRID) [PMID 34079125]; H3C3 (BioGRID) [PMID 34079125]; H3C4 (BioGRID) [PMID 34079125]; H3C6 (BioGRID) [PMID 34079125]; H3C7 (BioGRID) [PMID 34079125]; H3C8 (BioGRID) [PMID 34079125]; H4C1 (BioGRID) [PMID 30804502].
RPN1 interacts with H4C11 (BioGRID) [PMID 30804502]; H4C12 (BioGRID) [PMID 30804502]; H4C13 (BioGRID) [PMID 30804502]; H4C14 (BioGRID) [PMID 30804502]; H4C15 (BioGRID) [PMID 30804502]; H4C16 (BioGRID) [PMID 30804502]; H4C2 (BioGRID) [PMID 30804502]; H4C3 (BioGRID) [PMID 30804502]; H4C4 (BioGRID) [PMID 30804502]; H4C5 (BioGRID) [PMID 30804502]; H4C6 (BioGRID) [PMID 30804502]; H4C8 (BioGRID) [PMID 30804502]; H4C9 (BioGRID) [PMID 30804502]; HACD1 (IntAct/BioGRID) [PMID 28330616]; HACD3 (BioGRID) [PMID 34079125]; HADHA (IntAct) [PMID 28877994]; HADHB (IntAct/BioGRID) [PMID 28877994, 31536960]; HCFC1 (IntAct) [PMID 28877994]; HDAC2 (BioGRID) [PMID 30737378]; HDAC5 (BioGRID) [PMID 21081666]; HDAC6 (BioGRID) [PMID 35676659]; HDLBP (IntAct) [PMID 28877994]; HELZ (IntAct) [PMID 28877994]; HERPUD1 (BioGRID) [PMID 34079125]; HEXIM1 (BioGRID) [PMID 29845934].
RPN1 interacts with HIP1 (IntAct) [PMID 28877994]; HLA-A (IntAct/BioGRID) [PMID 28877994, 34079125]; HLA-B (IntAct) [PMID 17353931]; HLA-C (BioGRID) [PMID 34079125]; HM13 (BioGRID) [PMID 34079125]; HMGCR (BioGRID) [PMID 32788342, 34079125]; HMOX2 (BioGRID) [PMID 34079125]; HNRNPA0 (IntAct) [PMID 28877994]; HNRNPA1 (IntAct) [PMID 28877994]; HNRNPA2B1 (IntAct) [PMID 28877994]; HNRNPA3 (IntAct) [PMID 28877994]; HNRNPAB (IntAct) [PMID 28877994]; HNRNPC (IntAct) [PMID 28877994]; HNRNPD (IntAct) [PMID 28877994]; HNRNPDL (IntAct) [PMID 28877994]; HNRNPF (IntAct) [PMID 28877994]; HNRNPH3 (IntAct) [PMID 28877994]; HNRNPK (IntAct) [PMID 28877994]; HNRNPL (IntAct) [PMID 28877994]; HNRNPM (IntAct) [PMID 28877994]; HNRNPU (BioGRID) [PMID 26344197]; HOOK2 (IntAct) [PMID 34882091]; HSD17B11 (BioGRID) [PMID 34079125]; HSD17B12 (BioGRID) [PMID 26344197]; HSD17B4 (IntAct) [PMID 28877994].
RPN1 interacts with HSD3B7 (BioGRID) [PMID 34079125]; HSDL2 (IntAct) [PMID 28877994]; HSP90AA1 (IntAct) [PMID 28877994]; HSP90AB1 (IntAct) [PMID 28877994]; HSP90B1 (IntAct/BioGRID) [PMID 26344197, 28877994, 35271311]; HSPA1A (IntAct/BioGRID) [PMID 28877994, 34079125]; HSPA1B (IntAct/BioGRID) [PMID 28877994, 34079125]; HSPA5 (IntAct/BioGRID) [PMID 10588643, 28877994, 33957083, 36042349]; HSPA7 (BioGRID) [PMID 34079125]; HSPA8 (IntAct/BioGRID) [PMID 27684187, 28877994]; HSPA9 (IntAct) [PMID 28877994]; HSPBP1 (IntAct) [PMID 28877994]; HSPD1 (IntAct) [PMID 28877994]; HSPH1 (IntAct) [PMID 28877994]; HYCC1 (IntAct) [PMID 28877994]; IARS1 (IntAct) [PMID 28877994]; ICAM2 (BioGRID) [PMID 33961781]; ICMT (BioGRID) [PMID 34079125]; IDH1 (IntAct) [PMID 28877994]; IDH3A (BioGRID) [PMID 26344197]; IFITM3 (IntAct/BioGRID) [PMID 30833792]; IGF1R (IntAct/BioGRID) [PMID 35384245]; IGF2BP1 (IntAct) [PMID 28877994]; IGF2BP2 (IntAct) [PMID 28877994]; IGF2BP3 (IntAct) [PMID 28877994].
RPN1 interacts with IGF2R (BioGRID) [PMID 34079125]; IKBIP (BioGRID) [PMID 34079125]; IKBKE (IntAct) [PMID 17353931]; IKBKG (IntAct) [PMID 14743216]; ILF2 (IntAct) [PMID 28877994]; ILF3 (BioGRID) [PMID 22939629]; ILK (IntAct/BioGRID) [PMID 25852190]; INF2 (BioGRID) [PMID 34079125]; INPP5A (IntAct) [PMID 28877994]; INSIG2 (BioGRID) [PMID 19815544]; INSR (IntAct/BioGRID) [PMID 35384245]; IPO5 (BioGRID) [PMID 26344197]; IPO9 (BioGRID) [PMID 26344197]; IQGAP1 (IntAct) [PMID 28877994]; ITFG1 (BioGRID) [PMID 25437307]; ITGB1 (BioGRID) [PMID 34079125]; ITM2B (IntAct) [PMID 28877994]; ITM2C (BioGRID) [PMID 34079125]; ITPR1 (BioGRID) [PMID 34079125]; ITPR2 (BioGRID) [PMID 32788342, 34079125]; ITPR3 (BioGRID) [PMID 34079125]; JAG2 (BioGRID) [PMID 34079125]; JAGN1 (BioGRID) [PMID 34079125]; JMJD1C (BioGRID) [PMID 32788342]; JPH1 (BioGRID) [PMID 34079125].
RPN1 interacts with JUN (IntAct) [PMID 25609649]; JUP (IntAct) [PMID 28877994]; KAT6A (BioGRID) [PMID 35271311]; KCNB2 (BioGRID) [PMID 34079125]; KCNK3 (IntAct) [PMID 36012204]; KCTD10 (BioGRID) [PMID 31280863]; KCTD3 (IntAct) [PMID 28877994]; KDF1 (BioGRID) [PMID 32239614]; KDSR (BioGRID) [PMID 26344197]; KHDRBS1 (IntAct) [PMID 28877994]; KHSRP (IntAct) [PMID 28877994]; KIAA0087 (IntAct) [PMID 16169070]; KIF14 (BioGRID) [PMID 31586073]; KIF23 (BioGRID) [PMID 31586073]; KIF5B (IntAct) [PMID 28877994]; KIN (IntAct) [PMID 28877994]; KLF16 (IntAct/BioGRID) [PMID 35140242]; KPNA1 (IntAct) [PMID 28877994]; KPNA3 (IntAct) [PMID 28877994]; KPNA5 (IntAct) [PMID 25158218]; KPNB1 (IntAct) [PMID 28877994]; KRAS (BioGRID) [PMID 34079125]; KRTAP1-3 (IntAct/BioGRID) [PMID 32296183]; KRTCAP2 (BioGRID) [PMID 35271311]; KTN1 (BioGRID) [PMID 34079125].
RPN1 interacts with L1TD1 (IntAct) [PMID 25702638]; LACTB (IntAct) [PMID 28877994]; LAD1 (IntAct) [PMID 28877994]; LAMP1 (IntAct/BioGRID) [PMID 29568061]; LAMP2 (BioGRID) [PMID 34079125]; LAMP3 (BioGRID) [PMID 34079125]; LARP1 (IntAct) [PMID 28877994]; LAS1L (BioGRID) [PMID 35271311]; LASP1 (IntAct) [PMID 28877994]; LBR (BioGRID) [PMID 34079125]; LDHA (IntAct) [PMID 28877994]; LDHB (IntAct) [PMID 28877994]; LEMD3 (BioGRID) [PMID 34079125]; LGALS8 (IntAct) [PMID 28877994]; LGR4 (BioGRID) [PMID 24639526]; LIMA1 (IntAct) [PMID 28877994]; LIMCH1 (IntAct) [PMID 28877994]; LMAN1 (BioGRID) [PMID 34079125]; LMBR1 (BioGRID) [PMID 34079125]; LMBR1L (BioGRID) [PMID 31073040]; LMBRD1 (IntAct/BioGRID) [PMID 30021884]; LMF2 (BioGRID) [PMID 32788342, 34079125]; LMNA (IntAct/BioGRID) [PMID 28877994, 34079125]; LMNB1 (IntAct/BioGRID) [PMID 28877994, 34079125]; LMNB2 (BioGRID) [PMID 34079125].
RPN1 interacts with LMO7 (IntAct) [PMID 28877994]; LNPK (BioGRID) [PMID 34079125]; LOXL2 (BioGRID) [PMID 31409639]; LPCAT1 (BioGRID) [PMID 34079125]; LRIG2 (BioGRID) [PMID 34079125]; LRPAP1 (IntAct) [PMID 28877994]; LRPPRC (IntAct) [PMID 28877994]; LRRC32 (BioGRID) [PMID 33961781]; LRRC59 (IntAct/BioGRID) [PMID 28877994, 34079125]; LRRC8D (BioGRID) [PMID 34079125]; LRRK2 (IntAct) [PMID 31046837]; LSG1 (BioGRID) [PMID 34079125]; LSM11 (IntAct) [PMID 28877994]; LSM14A (IntAct) [PMID 28877994]; LSR (BioGRID) [PMID 32788342]; LUZP1 (IntAct) [PMID 28877994]; MACO1 (BioGRID) [PMID 34079125]; MAGT1 (IntAct/BioGRID) [PMID 31831667, 34079125, 35271311]; MALSU1 (IntAct) [PMID 28877994]; MAP1B (BioGRID) [PMID 35777956]; MAP4 (IntAct) [PMID 28877994]; MAP7D2 (IntAct) [PMID 28877994]; MAPK1 (IntAct) [PMID 28877994]; MAPK14 (IntAct) [PMID 28877994]; MAPT (IntAct) [PMID 35063084].
RPN1 interacts with MARCKS (IntAct/BioGRID) [PMID 28877994, 34079125]; MARCKSL1 (IntAct) [PMID 28877994]; MATR3 (IntAct) [PMID 28877994]; MAU2 (BioGRID) [PMID 31010829]; MBOAT2 (BioGRID) [PMID 34079125]; MBOAT7 (BioGRID) [PMID 34079125]; MCM2 (BioGRID) [PMID 25963833]; MCM3 (IntAct) [PMID 28877994]; MCM5 (IntAct) [PMID 28877994]; MDH1 (IntAct) [PMID 28877994]; MDH2 (IntAct) [PMID 28877994]; MECOM (BioGRID) [PMID 30462309]; MED4 (IntAct) [PMID 28877994]; MEPCE (BioGRID) [PMID 29845934]; METAP2 (BioGRID) [PMID 35271311]; METTL14 (IntAct/BioGRID) [PMID 29507755]; MFGE8 (IntAct) [PMID 28877994]; MFSD10 (BioGRID) [PMID 34079125]; MGST1 (BioGRID) [PMID 31536960]; MIA3 (BioGRID) [PMID 34079125]; MICALL1 (IntAct) [PMID 28877994]; MISP (IntAct) [PMID 28877994]; MLEC (IntAct/BioGRID) [PMID 22988243, 30021884, 31831667, 35271311]; MMGT1 (BioGRID) [PMID 27342126, 34079125]; MMS19 (BioGRID) [PMID 22678362].